Gene set: Transcriptional regulation of testis differentiation
Species: Homo sapiens
Database: Harmonizome dataset Reactome Pathways 2024
Link: https://reactome.org/PathwayBrowser/#/R-HSA-9690406
Set type: pathway
Association: protein-pathway associations from curated pathways
Measurement: association by literature curation

Genes (13):
FGF9 NR5A1 PTGDS SOX9 ZFPM2 WT1 FOXL2 DHH GATA4 WNT4 AMH DMRT1 SRY
